Hereditary type 1 neuropathy
Homo sapiens, Enrichr library Rare Diseases AutoRIF Gene Lists

Set type: genes associated with a disease
Resource: https://amp.pharm.mssm.edu/geneshot/

Genes (320):
SPTLC3, TG, DNAJB6, WFS1, CIC, LMNA, NDRG1, ADAM17, GJB1, DPY30, GRB2, RPE65, MERTK, VCP, SPTLC2, GAB1, TUBB3, EPHA6, MED25, TYMP, NGFR, CD46, WNK1, DNAJB2, NRP1,
INS, CCT5, GDAP1, MTRFR, PXMP2, PRPH, ERBB2, EEA1, EMP2, EGR1, POLE, FA2H, GCH1, MFN2, ETV5, GBA1, PI3, NDRG3, LAMB1, ATXN3, TP53, NINJ1, ADAMTS10, PDC, GAL,
MT1A, GARS1, PINK1, HLA-B, REEP1, MPG, MIP, SCN9A, NRF1, CAST, NMNAT1, SPG7, SLA, NDRG4, SIRT1, ATL1, NIPA1, KIF1B, HSPB3, MARCO, PRNP, ACVR1, TEKT3, THTPA, C5,
MAP1B, NF1, MTR, APTX, CUX2, PHYH, HBA1, SIX1, PRPS1, SOX10, TPM3, STK39, SPTLC1, OPRM1, MACF1, BRD8, SOD1, ATP7A, ATF3, LITAF, SPG21, FGD4, POU4F3, FBXW10B, TRH,
ATP7B, DNM2, POLG, CRYAB, SOD2, SBF2, LEPR, CDH23, HS3ST3B1, CGNL1, MC1R, HFE, PGC, SQSTM1, NAV1, CCS, NRAS, LRSAM1, LRRK2, F5, NTRK1, XKR4, EPHA4, KIF1A, GAPDH,
PRX, CNGB3, ELP1, TRIM2, GAS1, EN1, FNIP1, TLX3, TFG, MBP, BSCL2, AP5Z1, LCAT, NODAL, SLC12A2, OSR1, ABCA4, MSI1, NQO1, APOA2, SEPTIN9, NFIL3, OPA1, GSTM1, DYDC1,
SCD, CA2, KIN, EGR2, PIP, IGHMBP2, GABBR2, PLP1, MT-ATP6, SH3TC2, SLC25A46, HK1, SRI, MYH2, CD4, ALDH2, TPR, HP, REN, CYP3A5, MMEL1, SLC26A5, NRG1, WNK4, RS1,
FH, ZFYVE26, CD80, MAG, GSDME, XPA, RHO, ERG, MYC, VIM, MYO7A, RETREG1, RAB3GAP1, IL1R1, GAN, RECK, MVD, SHBG, SCAI, MMD, TNF, SFN, HSPB6, ROCK1, TRHDE,
RELA, APCS, TTR, SNCG, MTOR, ACVR1B, SPAST, PTEN, NR4A3, CNGA3, SLC12A6, SMN1, PRDM12, MTM1, GBA2, CD86, DCTN1, FYB1, C3, LIMK2, NEFL, NAPB, CNTF, IMMT, NGF,
RAB4A, CYP3A4, RABAC1, GPI, CYP2U1, MOS, GK, COX10, HSPB2, BAG3, DST, PMP22, TFAM, LCN2, SACS, FURIN, ACTG1, BOLL, GSTT1, GJB2, NUCLEOLIN, MME, COIL, AP5B1, USH2A,
LDLR, ACTR1A, HINT1, SPTA1, ARF3, COX6A1, DYNC1H1, RAC1, HMX3, DNAI1, RILP, VILL, MOK, ABCB1, MYLIP, SRBD1, CASP3, SRC, GJC2, DPT, ATXN1, EPHX1, COMT, AFP, LIPE,
ELOVL5, PDK3, ARL6IP1, DNMT1, CYBA, CYP2D6, LAMP1, NOS3, SRY, KCNA1, BDNF, CDK5, TRPV1, SPG11, ATL3, TDP1, CXCL12, FAP, MMUT, MPZ, ADM, C2, SMS, EPCAM, MT-ND6,
RPL9, STS, NDRG2, TAT, HSPB1, S1PR1, DMPK, KIF5A, MYCL, EMP3, MT-ATP8, EPHA5, SCN8A, HSPB8, CXCR4, MSN, PCDH15, MTMR2, OLIG2, TRPV4
